Relations of Homo sapiens DUXAP9 in curated interaction databases, through Pathway Commons

DUXAP9 interacts with CBLB (BioGRID) [PMID 30515972]; CCT5 (BioGRID) [PMID 30515972]; CXCR4 (BioGRID) [PMID 30515972]; RPTOR (BioGRID) [PMID 30515972]; SAMD9 (BioGRID) [PMID 30515972]; SFN (BioGRID) [PMID 30515972]; SRMS (BioGRID) [PMID 30515972]; STYK1 (BioGRID) [PMID 30515972]; ULK2 (BioGRID) [PMID 30515972]; ULK4 (BioGRID) [PMID 30515972].